# hepatocyte growth factor receptor binding

Organism: Canis lupus familiaris
Source: Gene Ontology annotations
Aspect: molecular function
Evidence codes: IEA electronic annotation

Binding to an hepatocyte growth factor receptor.

Genes annotated directly (2):
- ESM1 (endothelial cell specific molecule 1): enables, IEA
- GLMN (glomulin, FKBP associated protein): enables, IEA

Identifier: GO:0005171
Synonyms: HGF receptor binding
Parent terms: is a growth factor receptor binding
